Bacillus phage Troll: curated Gene Ontology annotations
Source: UniProt-GOA
Evidence codes: IMP mutant phenotype

helicase activity (molecular function, GO:0004386)
- 110 (DNA helicase 2): enables, IMP PMID:9233823
